Organism: Homo sapiens
Source: miEAA, GO Annotations indirect mature

microRNAs (282):
hsa-let-7b-5p, hsa-miR-1-3p, hsa-miR-103a-2-5p, hsa-miR-106a-5p, hsa-miR-106b-5p, hsa-miR-1200, hsa-miR-1208, hsa-miR-1224-3p, hsa-miR-1225-3p, hsa-miR-1233-5p, hsa-miR-1234-3p, hsa-miR-1249-5p, hsa-miR-1257, hsa-miR-125a-3p, hsa-miR-1260a, hsa-miR-1260b, hsa-miR-1262, hsa-miR-1273h-5p, hsa-miR-1291, hsa-miR-1296-5p, hsa-miR-130a-3p, hsa-miR-130b-3p, hsa-miR-132-3p, hsa-miR-1321, hsa-miR-138-5p,
hsa-miR-148b-3p, hsa-miR-149-3p, hsa-miR-149-5p, hsa-miR-150-5p, hsa-miR-1538, hsa-miR-155-5p, hsa-miR-15b-3p, hsa-miR-16-5p, hsa-miR-17-5p, hsa-miR-1827, hsa-miR-185-3p, hsa-miR-186-3p, hsa-miR-18a-3p, hsa-miR-1910-3p, hsa-miR-1913, hsa-miR-1914-5p, hsa-miR-193b-5p, hsa-miR-199a-5p, hsa-miR-19a-3p, hsa-miR-19b-3p, hsa-miR-204-5p, hsa-miR-20a-5p, hsa-miR-20b-5p, hsa-miR-21-5p, hsa-miR-211-5p,
hsa-miR-214-5p, hsa-miR-22-3p, hsa-miR-23a-3p, hsa-miR-2467-3p, hsa-miR-26b-5p, hsa-miR-2909, hsa-miR-301a-3p, hsa-miR-301b-3p, hsa-miR-302a-3p, hsa-miR-302b-3p, hsa-miR-302c-3p, hsa-miR-302d-3p, hsa-miR-302e, hsa-miR-3064-5p, hsa-miR-3074-5p, hsa-miR-30b-3p, hsa-miR-30d-5p, hsa-miR-3116, hsa-miR-3117-3p, hsa-miR-3121-5p, hsa-miR-3135b, hsa-miR-3151-5p, hsa-miR-3169, hsa-miR-3170, hsa-miR-3183,
hsa-miR-3184-3p, hsa-miR-3187-3p, hsa-miR-3190-5p, hsa-miR-3191-5p, hsa-miR-320a-3p, hsa-miR-324-3p, hsa-miR-326, hsa-miR-330-5p, hsa-miR-335-5p, hsa-miR-340-3p, hsa-miR-3612, hsa-miR-3614-5p, hsa-miR-3652, hsa-miR-3664-3p, hsa-miR-3666, hsa-miR-3680-5p, hsa-miR-3689a-3p, hsa-miR-3689b-3p, hsa-miR-3689c, hsa-miR-369-5p, hsa-miR-372-3p, hsa-miR-373-3p, hsa-miR-377-5p, hsa-miR-3929, hsa-miR-3934-5p,
hsa-miR-3937, hsa-miR-3977, hsa-miR-411-5p, hsa-miR-4252, hsa-miR-4257, hsa-miR-4263, hsa-miR-4267, hsa-miR-4268, hsa-miR-4271, hsa-miR-4276, hsa-miR-4283, hsa-miR-4287, hsa-miR-4295, hsa-miR-4323, hsa-miR-4324, hsa-miR-4430, hsa-miR-4433a-3p, hsa-miR-4434, hsa-miR-4438, hsa-miR-4448, hsa-miR-4469, hsa-miR-4478, hsa-miR-448, hsa-miR-4489, hsa-miR-4492,
hsa-miR-4495, hsa-miR-4498, hsa-miR-449b-3p, hsa-miR-4505, hsa-miR-4510, hsa-miR-4516, hsa-miR-4529-5p, hsa-miR-4531, hsa-miR-4537, hsa-miR-454-3p, hsa-miR-455-3p, hsa-miR-455-5p, hsa-miR-4638-5p, hsa-miR-4671-3p, hsa-miR-4684-5p, hsa-miR-4685-3p, hsa-miR-4691-3p, hsa-miR-4695-5p, hsa-miR-4699-3p, hsa-miR-4707-3p, hsa-miR-4711-5p, hsa-miR-4722-3p, hsa-miR-4723-3p, hsa-miR-4724-5p, hsa-miR-4725-3p,
hsa-miR-4728-5p, hsa-miR-4731-5p, hsa-miR-4739, hsa-miR-4740-3p, hsa-miR-4745-3p, hsa-miR-4746-3p, hsa-miR-4747-3p, hsa-miR-4747-5p, hsa-miR-4756-5p, hsa-miR-4759, hsa-miR-4768-3p, hsa-miR-4779, hsa-miR-4793-3p, hsa-miR-4798-3p, hsa-miR-484, hsa-miR-485-5p, hsa-miR-5001-5p, hsa-miR-5003-3p, hsa-miR-5004-5p, hsa-miR-5008-3p, hsa-miR-508-5p, hsa-miR-5089-5p, hsa-miR-5094, hsa-miR-510-5p, hsa-miR-512-3p,
hsa-miR-512-5p, hsa-miR-5186, hsa-miR-5187-3p, hsa-miR-518c-5p, hsa-miR-5190, hsa-miR-5196-5p, hsa-miR-519d-3p, hsa-miR-520a-3p, hsa-miR-520b-3p, hsa-miR-520c-3p, hsa-miR-520d-3p, hsa-miR-520e-3p, hsa-miR-520g-3p, hsa-miR-520h, hsa-miR-526b-3p, hsa-miR-544b, hsa-miR-552-3p, hsa-miR-5586-5p, hsa-miR-5589-5p, hsa-miR-5690, hsa-miR-5694, hsa-miR-5703, hsa-miR-576-5p, hsa-miR-5787, hsa-miR-605-5p,
hsa-miR-6086, hsa-miR-6127, hsa-miR-6129, hsa-miR-6130, hsa-miR-6133, hsa-miR-6134, hsa-miR-615-3p, hsa-miR-619-5p, hsa-miR-627-3p, hsa-miR-6499-3p, hsa-miR-650, hsa-miR-6500-3p, hsa-miR-6504-5p, hsa-miR-6506-5p, hsa-miR-6511a-3p, hsa-miR-6511a-5p, hsa-miR-6511b-3p, hsa-miR-6514-3p, hsa-miR-6515-5p, hsa-miR-6516-3p, hsa-miR-6516-5p, hsa-miR-661, hsa-miR-665, hsa-miR-6715a-3p, hsa-miR-6715b-3p,
hsa-miR-6727-3p, hsa-miR-6729-3p, hsa-miR-6737-3p, hsa-miR-6747-3p, hsa-miR-6761-5p, hsa-miR-6764-3p, hsa-miR-6769b-3p, hsa-miR-6771-3p, hsa-miR-6772-3p, hsa-miR-6778-3p, hsa-miR-6778-5p, hsa-miR-6779-5p, hsa-miR-6780a-5p, hsa-miR-6780b-5p, hsa-miR-6783-5p, hsa-miR-6785-5p, hsa-miR-6797-5p, hsa-miR-6799-5p, hsa-miR-6807-5p, hsa-miR-6811-3p, hsa-miR-6817-3p, hsa-miR-6824-3p, hsa-miR-6827-3p, hsa-miR-6832-3p, hsa-miR-6840-3p,
hsa-miR-6842-3p, hsa-miR-6855-5p, hsa-miR-6867-3p, hsa-miR-6870-3p, hsa-miR-6872-3p, hsa-miR-6872-5p, hsa-miR-6882-3p, hsa-miR-6883-5p, hsa-miR-6884-5p, hsa-miR-6885-3p, hsa-miR-6892-3p, hsa-miR-6894-5p, hsa-miR-7106-5p, hsa-miR-7107-5p, hsa-miR-7113-3p, hsa-miR-7151-3p, hsa-miR-7154-3p, hsa-miR-7155-5p, hsa-miR-7157-3p, hsa-miR-7160-5p, hsa-miR-7162-3p, hsa-miR-762, hsa-miR-764, hsa-miR-7703, hsa-miR-7854-3p,
hsa-miR-7977, hsa-miR-8064, hsa-miR-8083, hsa-miR-8485, hsa-miR-92a-2-5p, hsa-miR-93-5p, hsa-miR-96-5p

microRNA set: long-chain fatty acid transporter activity (GO:0005324)
